Organism: Rattus norvegicus
Source: Rat Genome Database disease ontology annotations
Evidence codes: ISO sequence orthology

Genes annotated directly (1):
- Kif4a (kinesin family member 4A): ISO from OMIM; ISO from ClinVar PMID:25741868

Disease: Taurodontism, Microdontia, and Dens Invaginatus
Identifier: DOID:9004617
Synonyms: TMDI
Parent terms: is a Mouth Abnormalities; is a Taurodontism; is a Tooth Abnormalities
